Organism: Homo sapiens
Source: miEAA, GO Annotations indirect mature

microRNAs (1):
- hsa-miR-26b-5p

microRNA set: isoquinoline alkaloid metabolic process (GO:0033076)
